# liminal part of the r5 alar plate

Organism: Mus musculus
Source: Enrichr library Allen Brain Atlas
Set type: genes expressed above or below the brain average in a brain structure
Resource: http://www.brain-map.org/

Up-regulated or higher (301):
Abcc2, Abraxas2, Acad11, Acadm, Acbd3, Adam19, Adam9, Adamtsl4, Adra2b, Agpat3, Aktip, Alkbh4, Ankrd29, Ankrd35, Ankrd49, Ano10, Ano4, Anxa2, Apobr, Arb2a, Asb14, Atic, Atox1, Atp5pf, Axin1,
Batf, Bckdk, Bcl2, Bcl2l13, Bcl6, Blmh, Bpifb1, Btbd2, C10ORF10, C12ORF65, C1ql4, C2cd2, Ca1, Calcb, Capn1, Capn2, Casp14, Cast, Catsper2, Cd151, Cd300c, Cd55, Cd69, Cdc25c, Cdca7,
Cdk2ap1, Cdkn2d, Cdx4, Cep290, Chpf, Chrna1, Cisd2, Clpb, Col14a1, Col9a1, Commd9, Coq7, Crbn, Crygb, Cyp7a1, Dbh, Dcaf10, Ddx52, Ddx59, Dipk1a, Dis3, Dmrt3, Dtd1, Ehhadh, Entpd3,
Eral1, Esyt1, Exog, Fchsd2, Fgf18, Fkbp11, Fstl1, Galnt12, Gcsh, Gem, Gfus, Ghrh, Gins4, Gja3, Gjb1, Glb1l, Glra4, Gmpr, Golim4, Gpaa1, Gpc2, Gphn, Grin3b, Grk4, Gsdmd,
Gsdme, Gstm3, Gsr, GZMH, H1f3, Hao1, Hars1, Hmox1, Hoxc11, Hspb1, Hspb2, Hspb8, Htra1, Iars2, Ifngr1, Il4, Il6st, Insc, Itga3, Itpr3, Kcnj1, Kcnj14, Kcnk9, Kif12, Kif5b,
Klhdc7a, Klhl15, Klrd1, Krt13, Krt25, Lap3, Layn, Ldlr, Lgals1, Lgals8, Lipe, Lrat, Lrrc14, Lrrc27, Lrsam1, Lsm3, Lysmd1, Mcam, Mecom, Metap1, Mfsd6l, Mlana, Mmp9, Mppe1, Mrgprf,
Mrpl39, Mrpl47, Ms4a5, Pip, Mtap, Mto1, Muc6, Mvk, N4bp2, Nap1l4, Nmb, Nod1, Npas3, Nsmaf, Nup54, Ocm, Or4c3, OR4C45, Or8d4, Orc5, P2rx5, P2rx6, P2ry2, Pacrg, Pam16,
Pappa, Pard6g, Parp16, Parva, Pcbp3, Pcolce2, Pdgfd, Peli3, Pex14, Pfdn1, Pfkfb2, Pglyrp2, Phox2b, Pigh, Pigz, Plau, Plce1, Plg, Plxna3, Popdc3, Ppl, Ppp2r2b, Prdx1, Prpf4, Prss37,
Pstpip1, Ptcd2, Pus7l, Pwwp3b, Pmp22, Pycr3, Rab7b, Rel, Rfk, Rinl, Rnd3, S100b, Samd3, Sap30l, Sarm1, Saxo6, Scaper, Scn9a, Scpep1, Senp5, Senp8, SERPINA3, Sftpc, Spp1, Sgpp1, Shisal2b,
Siah3, Sigmar1, Skp2, Sla2, Slbp, Slc10a4, Slc17a3, Slc18a3, SLC22A24, Slc35a3, Slc38a4, Slc45a3, Slc4a8, Slc5a7, Slc6a4, Slco2b1, Smad6, Spdya, Spink5, Spr, Spsb2, Stat3, Stk32a, Styxl1, Surf2,
Sv2c, Sync, Syncrip, Syt15, TAS2R60, Tasp1, Tatdn1, Tbc1d2b, Tbxas1, Tgfb1i1, Tigd4, Tlr8, Tm2d1, Tmem143, Tmem207, Tmem86b, Tmigd1, Tmprss5, Tnfsf14, Tonsl, Top3a, TP53BP2, TPD52L3, Trex2, Trim42,
Trip4, Ttbk2, Ttk, Ttc9c, Tti2, Tubb4a, Tyw1, Ube2f, Ublcp1, Ubr1, Ufc1, Upf2, Urb2, Uts2, Vav1, Vipr2, Vwa5a, Wnt2b, Wnt4, Wnt8b, Xk, Yipf2, Zc3hc1, Zcwpw1, ZNF764

Down-regulated or lower (300):
Dcc, Actl9, Ada, Adamts8, Adsl, Agap2, Agmo, Alas2, Aldob, Alg3, Alkbh7, Alx3, Ankra2, Ankrd60, Aph1b, Aqp3, Arid5a, Arl4a, Astn1, Atf5, Atf7, Axin2, B3galt2, Bmp2, C10ORF32,
C16ORF96, C1ORF95, C1qc, C2ORF50, C2ORF73, C3ar1, C6ORF141, Calb1, Camk2a, Catsperg2, Cbx7, Ccdc125, Ccin, Ccr6, Cebpa, Celf2, Cep57l1, Cfb, Cldn19, Cntln, Col22a1, Cpne5, Cpne7, Cpsf7, Cpxm2,
Cwf19l1, Cxadr, Cxcl14, Cxcr1, Cybb, Cyria, Cytip, Cyyr1, Dapk1, Dcaf12l2, Dgcr8, Dlgap1, Dlk2, Dntt, Dpy19l3, Drd1, Ednrb, Egfr, Eif4ebp1, Enoph1, Enpp3, Eps8l2, Etv5, Ext2, Fancb,
Fancl, Fcgr2b, Fos, Foxf2, Foxj2, Foxs1, Frmd6, Fxyd5, Fzd3, Gal3st3, Gcm2, Galt, Glce, Gldc, Gp9, Gpr146, Gpr15, Gpr20, Gpr26, Gpr3, Grb7, Grik3, Grik5, Gsc2, Hacl2,
Hipk4, Hivep2, Hmg20a, Hpcal4, Hpdl, Hsd17b6, Hspa1l, Ift38, Igfbp1, Igsf6, Il17ra, Ilk, Itm2c, Iyd, Jag1, Jund, Kcnf1, Kctd12, Kdm6a, KIAA2022, KIF4A, Kit, Klf4, Klk12, Krt15,
Lama4, Lamp3, Leng8, Loxl2, Lrrc15, Lyplal1, Lzic, Magohb, Map7d3, Mapk1ip1l, Marveld1, Med6, Meig1, Mettl22, Mettl8, Mmp14, Mov10, Mpped2, Mpzl3, Mrpl14, Mtbp, Naa35, Nags, Nalcn, Ncf2,
Nckap1l, Ndst1, Necap2, Nedd4l, Nemp1, Nemp2, Neto2, Nlrp9b, Nmu, Nos3, Nox4, Npas2, Nsl1, Nsmce4a, Ntsr2, Nxph3, Olah, Or51b6, Osgep, Osr2, Oxgr1, Pabpc4l, Pcdhga10, Pcdhga6, Pcdhga8,
Pcdhgb6, Pck1, Pck2, Pdx1, Pdxp, Pf4, Pibf1, Pkp4, Pla2g3, Pla2g4f, Plk2, Pnliprp2, Polr1g, Ppic, Ppp1r16a, Ppp1r1a, Pprc1, Prg2, Pkd1, Prr14, Prrc1, Prss33, Prss45, Psmd3, Ptk2,
Pygl, Rab21, Rangrf, Rasd2, Rflnb, Rgs12, Rhbdl1, Rhbg, Ripk4, Ripor2, Rln1, Rorb, Rreb1, Rtp2, Rxfp3, Safb, Sap30bp, Sar1a, Sdc3, Sdccag8, Sec61a1, Sergef, Serpinb11, Sh3bp2, Sipa1l1,
Slc1a3, Gda, Slc25a38, Slc26a1, Slc26a3, Slc2a13, Slc39a1, Slc47a1, Slc6a1, Slc6a16, Slc6a18, SLCO1A2, Smad2, Snai2, Snca, Snx15, Snx33, Spata4, Spint1, Srpx, Sstr1, St14, St6galnac5, Stxbp4, Synpr,
Syt1, Syt16, Syt5, Sytl4, Tac1, Taf6, Tbc1d16, Tbpl2, Thbs4, Tiam2, Tmem119, Tmem164, Tmem239, Tmem52, Tmem91, Tnrc6b, Tnrc6c, Tom1, Traf4, Trank1, Trem1, Trpc7, Tsnax, Ttyh1, Tub,
Txn2, Txndc12, Ubtf, Ucma, Unc5c, Unc5d, Unk, Utp23, Vax1, Wdr38, Wfdc5, Ydjc, Zbtb8a, Zbtb8b, Zfp207, Zfp36l1, Zfp41, Zfp865, Zfpl1, Zic1, ZNF14, ZNF565, ZNF658, ZNF7, Zpld1
